Organism: Homo sapiens
Source: miEAA, NPInter precursor

microRNAs (6):
hsa-mir-107, hsa-mir-137, hsa-mir-181c, hsa-mir-181d, hsa-mir-194-2, hsa-mir-6838

microRNA set: NONHSAG053781
